Organism: Mus musculus
Source: miEAA, Cellular miRNAome Highly expressed mature

microRNAs (10):
mmu-let-7c-5p, mmu-let-7f-5p, mmu-miR-100-5p, mmu-miR-10a-5p, mmu-miR-125b-5p, mmu-miR-21a-5p, mmu-miR-22-3p, mmu-miR-222-3p, mmu-miR-92a-3p, mmu-miR-99b-5p

microRNA set: Highly expressed in Fibroblast lung fetal
